Organism: Aspergillus nidulans FGSC A4
Source: Gene Ontology annotations
Aspect: molecular function
Evidence codes: IEA electronic annotation

Genes annotated directly: enables, IEA (16):
ANIA_00943 ANIA_01195 ANIA_03088 ANIA_04718 ANIA_06127 ANIA_06631 ANIA_07603 ANIA_10305 ANIA_11303 ANIA_11444 ANID_20004 ANID_20010 ANID_20017 atp4 atp8 atp9

Further genes annotated to more specific terms (162):
ANIA_00110, ANIA_00233, ANIA_00250, ANIA_00252, ANIA_00318, ANIA_00357, ANIA_00471, ANIA_00501, ANIA_00713, ANIA_00938, ANIA_01109, ANIA_01211, ANIA_01276, ANIA_01290, ANIA_01523, ANIA_01577, ANIA_01797, ANIA_01830, ANIA_01865, ANIA_01889, ANIA_01920, ANIA_02288, ANIA_02289, ANIA_02315, ANIA_02414,
ANIA_02465, ANIA_02466, ANIA_02475, ANIA_02544, ANIA_02584, ANIA_02585, ANIA_02601, ANIA_02614, ANIA_02665, ANIA_02814, ANIA_02958, ANIA_02974, ANIA_02982, ANIA_03115, ANIA_03168, ANIA_03199, ANIA_03204, ANIA_03220, ANIA_03223, ANIA_03233, ANIA_03261, ANIA_03357, ANIA_03498, ANIA_03515, ANIA_03836,
ANIA_03990, ANIA_04131, ANIA_04148, ANIA_04150, ANIA_04277, ANIA_04288, ANIA_04297, ANIA_04316, ANIA_04388, ANIA_04590, ANIA_04621, ANIA_04630, ANIA_04859, ANIA_04927, ANIA_05029, ANIA_05035, ANIA_05050, ANIA_05067, ANIA_05083, ANIA_05104, ANIA_05187, ANIA_05263, ANIA_05304, ANIA_05551, ANIA_05606,
ANIA_05629, ANIA_05734, ANIA_05821, ANIA_05860, ANIA_05880, ANIA_05917, ANIA_06077, ANIA_06098, ANIA_06232, ANIA_06255, ANIA_06287, ANIA_06387, ANIA_06412, ANIA_06454, ANIA_06669, ANIA_06805, ANIA_06811, ANIA_06831, ANIA_06834, ANIA_06848, ANIA_06923, ANIA_06986, ANIA_07067, ANIA_07088, ANIA_07097,
ANIA_07119, ANIA_07173, ANIA_07250, ANIA_07344, ANIA_07351, ANIA_07510, ANIA_07667, ANIA_07866, ANIA_07938, ANIA_08021, ANIA_08022, ANIA_08084, ANIA_08112, ANIA_08118, ANIA_08130, ANIA_08219, ANIA_08347, ANIA_08394, ANIA_08400, ANIA_08448, ANIA_08464, ANIA_08467, ANIA_08737, ANIA_08889, ANIA_08912,
ANIA_08972, ANIA_09107, ANIA_09169, ANIA_09173, ANIA_09184, ANIA_09295, ANIA_09472, ANIA_10032, ANIA_10047, ANIA_10229, ANIA_10626, ANIA_10658, ANIA_10692, ANIA_10891, ANIA_11029, ANIA_11037, ANIA_11251, ANIA_11347, ANIA_11499, ANIA_11565, ANID_20000, ANID_20001, ANID_20002, ANID_20005, ANID_20007,
ANID_20008, ANID_20011, ANID_20012, ANID_20014, ANID_20018, ANID_20019, cox5b, fmqE, hxt8, mfsA, qutD, rip1

GO term: proton transmembrane transporter activity
Enables the transfer of a proton from one side of a membrane to the other.
Identifier: GO:0015078
Synonyms: hydrogen ion transmembrane transporter activity; proton transporter activity
Parent terms: is a monoatomic cation transmembrane transporter activity
Child terms with annotated genes: cytochrome-c oxidase activity (7); quinol-cytochrome-c reductase activity (4); NADH dehydrogenase (ubiquinone) activity (14); P-type proton-exporting transporter activity (4); proton-translocating NAD(P)+ transhydrogenase activity (1); proton channel activity (18); solute:proton symporter activity (95); monoamine:proton antiporter activity (5); proton-transporting ATPase activity, rotational mechanism (18); metal cation:proton antiporter activity (12)
